Organism: Homo sapiens
Source: Enrichr library Rare Diseases AutoRIF Gene Lists
Set type: genes associated with a disease
Resource: https://amp.pharm.mssm.edu/geneshot/

Genes (101):
MDM2, SRC, PTEN, GAN, COL1A1, EWSR1, TFE3, CD274, SS18, ERG, OSCAR, CD4, JAK2, IDH1, HIF1A, TNF, TP53, APC, NODAL, ZEB1, EPCAM, WT1, REN, EFS, BRCA1,
MYC, CDK4, JAZF1, PDGFRA, EGF, CXCR4, CASP3, BCOR, SMARCB1, RB1, RET, MSC, CD163, SOX10, CCNB3, POR, VEGFA, PDGFRB, ATM, TLE5, BCL2, PCNA, CASP8, MTOR, BAD,
CD44, ALK, CD34, PAX3, STAT3, HP, NOTCH1, CDH1, BRAF, CCND1, SSX1, MMP2, STAT6, CCS, NF1, KRAS, EZH2, NRAS, CD68, MMP9, TGFB1, BCR, SUZ12, SNAI1, DUX4,
PDCD1, PTS, IGF1R, TWIST1, FUS, BAX, RHOA, CTNNB1, CD99, IL6, FLI1, STS, EGFR, CIC, CDKN2A, YWHAE, MKI67, RUNX2, CCK, TERT, PIK3CA, PDGFB, SOX2, RHO, NANOG,
KIT

Set: Malignant mesenchymal tumor
